Organism: Rattus norvegicus
Source: Reactome, Enrichment Map gene sets
Note: members projected from human orthologs

Genes (2):
Ntf3, Ntrk3

Pathway: NTF3 activates NTRK3 signaling
Identifier: 10187001
